Disease: Autosomal Recessive Congenital Ichthyosis 12
Species: Rattus norvegicus
Database: Rat Genome Database disease ontology annotations
Identifier: DOID:9001703
Synonyms: ARCI12
Parent terms: is a autosomal recessive congenital ichthyosis
Evidence codes: ISO sequence orthology

Genes annotated directly (1):
- Casp14 (caspase 14): ISO from OMIM; ISO from ClinVar PMID:25741868
